OAW-28
Homo sapiens, Harmonizome dataset COSMIC Cell Line Gene Mutation Profiles

Set type: cell line
Association: gene-cell line associations by mutation of gene in cell line
Measurement: gene mutation by data aggregation

Genes (247):
KIT, CSPP1, BDKRB2, UBE4A, H1-3, PTPN5, ELOA2, TNFRSF11B, IL4I1, SYT15, EPC2, SCIN, ARID5A, MUTYH, ATP6V1B1, BUB1B, BCLAF1, RHPN2, IGDCC3, ACSL6, FBXL5, MUC6, DRP2, TPTE2, CDKAL1,
YARS2, NPBWR2, AHNAK, SCNN1D, MARK1, MAMDC4, NEDD4, CFTR, MTERF2, FLII, TAX1BP1, PTPN14, ATXN3, FAT3, SEPTIN1, DSG2, PXDN, EXOC3L2, TSPAN14, MYO5B, DRD1, CGN, LMAN1L, RPS6KA5, FLRT3,
TRMT9B, REV1, RTTN, HIF3A, OR4K5, SYNE1, DNAH10, MRPL21, OR10H1, IFNAR2, AHNAK2, CDK5RAP2, SCN2A, ISX, NLGN4X, USP36, OR10H2, DUSP16, NCAPG, DLEC1, CTNND2, MTHFSD, EXTL1, TMTC1, CALCOCO1,
CCNJ, ALDH16A1, RUVBL1, NACA, SIK1, ZNF91, HIRA, GET3, TMPRSS15, RALGDS, HECW2, ZNF142, AP1G2, SLFN13, SEMA5A, HELZ2, SHC1, PKD1L1, OLFM1, NFX1, ARSJ, RBP3, RBBP8, TBC1D13, KEAP1,
FAM78A, RAD51D, ZNF683, PAXIP1, MUC4, RBM15, KIF5B, SETDB1, ABCC4, PMFBP1, PIEZO1, DRD4, ASIC5, OSBPL11, SFTPA1, C5AR1, CDS1, ST8SIA4, SCN5A, EPHB3, DLX1, KIAA2013, OTOG, TMEM74, ENDOD1,
SLC44A1, ADAMTS4, ZNF454, CHCHD1, ELP2, MUC3B, PLCG2, XRN1, PIK3C2G, SH3RF2, MRC2, DLG2, SMPD2, PAFAH1B2, CACNA2D3, TP53, SRRM4, FIGNL1, CACNA1A, ADGRA1, C2CD3, GCC2, WDR70, TENM4, TPO,
CYLC2, ZDHHC8, MTBP, TNNC2, ZFP41, FOXN3, PSAPL1, PGF, MYBPC3, RAPGEF1, PFKFB4, EVC2, SFTPA2, ADAT3, DYNC2H1, FHIP1A, NRL, ECH1, EIF4G1, NBN, HELZ, ROCK1, IRX6, ACTR1A, NPL,
CTNNA2, HMCN1, NLRP8, DLC1, KLHDC8B, COL9A3, ST3GAL2, RRP15, CTTNBP2, ATPSCKMT, HUWE1, EPPK1, EML6, TARS2, ANKRD18B, CIAO3, XPO5, SMG8, NUCB1, GOLGA8IP, SPDYE4, L3MBTL3, CHST4, ITGAM, EFNA3,
PKIG, TRANK1, WDR5, FILIP1, TDG, KIFC2, PCDHB8, ERCC2, KLC3, AGL, MUC3A, CPNE7, DMBT1, SPG7, GABRR3, FLG, PRR18, PTPRB, PBX1, MAGEC2, RNPEPL1, GABRA2, CDC25A, ARHGEF10, GREB1,
MTMR12, CDK16, DDX24, SFMBT1, COL5A1, CDC14A, SYTL3, ENDOV, ASB3, AFG2A, EPHA10, SF3B1, OBSCN, TMEM41A, CENPE, CAMSAP3, RECQL5, GTF3C5, DNTT, ANTXR1, NYNRIN, CSMD1
